Structure: bronchus
Species: Mus musculus
Database: Alliance of Genome Resources curated wild-type expression
Identifier: EMAPA:32689
Parent terms: part of respiratory system
Child terms with annotated genes: main bronchus (559); bronchus mesenchyme (56); bronchus epithelium (197); lobar bronchus (171); bronchus connective tissue (9); bronchus lamina propria (1); bronchus smooth muscle (8); terminal bronchus (1); bronchus mucosa (3)
Aspect: anatomical structure
Further genes annotated only to more specific terms: 713

Genes expressed here (81):
- Acta2 (actin alpha 2, smooth muscle, aorta): (TS28, immunohistochemistry) PMID:9374392; (TS27, immunohistochemistry) PMID:22917924; 6 more
- Adam8 (a disintegrin and metallopeptidase domain 8): (TS28, knock-in reporter) PMID:15580619
- Angpt1 (angiopoietin 1): (TS26, immunohistochemistry) PMID:22917924; (TS27, immunohistochemistry) PMID:22917924
- Arhgef12 (Rho guanine nucleotide exchange factor 12): (TS22, immunohistochemistry) PMID:14513355
- Atp1a1 (ATPase, Na+/K+ transporting, alpha 1 polypeptide): (TS24, RNA in situ) PMID:8203495
- Bpnt2 (3'(2'), 5'-bisphosphate nucleotidase 2): (TS26, knock-in reporter) PMID:18695242
- Cacng4 (calcium channel, voltage-dependent, gamma subunit 4): (TS28, knock-in reporter)
- Carmn (cardiac mesoderm enhancer-associated non-coding RNA): (TS28, knock-in reporter) PMID:34694145
- Ccdc39 (coiled-coil domain containing 39): (TS27, immunohistochemistry) PMID:29317443
- Ccnd1 (cyclin D1): (TS22, RNA in situ) PMID:7664341
- Cdc73 (cell division cycle 73, Paf1/RNA polymerase II complex component): (TS28, RT-PCR) PMID:18212049
- Cdkn1a (cyclin dependent kinase inhibitor 1A): (TS22, RNA in situ) PMID:9651526
- Cst6 (cystatin E/M): (TS28, immunohistochemistry) PMID:12393798
- Des (desmin): (TS28, immunohistochemistry) PMID:9374392
- Dgkq (diacylglycerol kinase, theta): (TS19, immunohistochemistry) PMID:24079595
- Dnali1 (dynein, axonemal, light intermediate polypeptide 1): (TS27, immunohistochemistry) PMID:29317443
- Drc4 (dynein regulatory complex subunit 4): (TS27, immunohistochemistry) PMID:29317443
- Eln (elastin): (TS28, RNA in situ) PMID:9374392
- Epha7 (Eph receptor A7): (TS22, RNA in situ) PMID:8541219; (TS21, RNA in situ) PMID:8541219; 1 more
- Etl4 (enhancer trap locus 4): (TS23, RNA in situ) PMID:26678520
- Fgf10 (fibroblast growth factor 10): (TS20, knock-in reporter) PMID:28370670; (TS23, knock-in reporter) PMID:28370670
- Fgf2 (fibroblast growth factor 2): (TS24, immunohistochemistry) PMID:11819092
- Firre (functional intergenic repeating RNA element): (TS22, RNA in situ) PMID:24463464
- Foxa1 (forkhead box A1): (TS28, immunohistochemistry) PMID:15567715
- Foxa2 (forkhead box A2): (TS28, immunohistochemistry) PMID:15567715
- Foxj1 (forkhead box J1): (TS22, RT-PCR) PMID:26882546; (TS26, RT-PCR) PMID:26882546; 1 more
- Foxn4 (forkhead box N4): (TS23, knock-in reporter) PMID:21438071; (TS27, knock-in reporter) PMID:21438071
- Fut4 (fucosyltransferase 4): (TS17, immunohistochemistry) PMID:9615392
- Gata6 (GATA binding protein 6): (TS23, immunohistochemistry) PMID:14516673
- Gmnc (geminin coiled-coil domain containing): (TS22, RT-PCR) PMID:26882546; (TS26, RT-PCR) PMID:26882546; 1 more
- Gmnn (geminin): (TS28, RT-PCR) PMID:26882546; (TS26, RT-PCR) PMID:26882546; 1 more
- Gpx2 (glutathione peroxidase 2): (TS21, RNA in situ) PMID:21323725
- Grb14 (growth factor receptor bound protein 14): (TS22, immunohistochemistry) PMID:39343875
- Grb7 (growth factor receptor bound protein 7): (TS22, immunohistochemistry) PMID:39343875
- Hsp90aa1 (heat shock protein 90, alpha (cytosolic), class A member 1): (TS23, immunohistochemistry) PMID:12136260
- Id2 (inhibitor of DNA binding 2): (TS24, RNA in situ) PMID:8922523
- Igf2r (insulin-like growth factor 2 receptor): (TS25, RNA in situ) PMID:1319896
- Il11ra2 (interleukin 11 receptor subunit alpha 2): (TS20, RNA in situ) PMID:7813775
- Jtb (jumping translocation breakpoint): (TS21, RNA in situ) PMID:41155247
- Krt19 (keratin 19): (TS26, immunohistochemistry) PMID:36920550
- Lamb1 (laminin B1): (TS22, immunohistochemistry) PMID:7898049
- Lamb3 (laminin, beta 3): (TS22, immunohistochemistry) PMID:7898049
- Lepr (leptin receptor): (TS24, RNA in situ) PMID:10711499
- Loricrin (loricrin cornified envelope precursor protein): (TS21, RNA in situ) PMID:41155247
- Mcidas (multiciliate differentiation and DNA synthesis associated cell cycle protein): (TS26, RT-PCR) PMID:26882546; (TS28, RT-PCR) PMID:26882546; 1 more
- Mdm2 (MDM2 proto-oncogene): (TS22, RNA in situ) PMID:9651526
- Mecom (MDS1 and EVI1 complex locus): (TS22, RNA in situ) PMID:1893871
- Mgp (matrix Gla protein): (TS22, RNA in situ) PMID:7754814; (TS20, RNA in situ) PMID:7754814
- Mirc13: (TS26, knock-in reporter) PMID:22570807
- Mmp2 (matrix metallopeptidase 2): (TS28, RNA in situ) PMID:1373140
- Myh11 (myosin, heavy polypeptide 11, smooth muscle): (TS23, immunohistochemistry) PMID:8620598
- Mylk (myosin, light polypeptide kinase): (TS21, RNA in situ) PMID:11121372; (TS23, RNA in situ) PMID:11121372
- Myocd (myocardin): (TS19, RNA in situ) PMID:12640126; (TS21, RNA in situ) PMID:11439182; 1 more
- Nat2 (N-acetyltransferase 2 (arylamine N-acetyltransferase)): (TS27, knock-in reporter) PMID:15872051
- Nf1 (neurofibromin 1): (TS20, immunohistochemistry) PMID:8314000
- Nkx2-1 (NK2 homeobox 1): (TS20, immunohistochemistry) PMID:11819196
- Pcsk5 (proprotein convertase subtilisin/kexin type 5): (TS28, RNA in situ) PMID:16354705
- Pdgfc (platelet-derived growth factor, C polypeptide): (TS22, immunohistochemistry) PMID:11744381
- Pdgfra (platelet derived growth factor receptor, alpha polypeptide): (TS24, immunohistochemistry) PMID:9199674
- Pdlim7 (PDZ and LIM domain 7): (TS26, knock-in reporter) PMID:24278323
- Pgap2 (post-GPI attachment to proteins 2): (TS24, knock-in reporter) PMID:31232685
- Pkd1 (polycystin 1, transient receptor potential channel interacting): (TS28, knock-in reporter) PMID:11593033
- Pkdcc (protein kinase domain containing, cytoplasmic): (TS26, immunohistochemistry) PMID:36920550
- Prkd3 (protein kinase D3): (TS24, immunohistochemistry) PMID:18439271
- Ptprk (protein tyrosine phosphatase receptor type K): (TS26, RNA in situ) PMID:9510027
- Rab13 (RAB13, member RAS oncogene family): (TS21, RNA in situ) PMID:41155247
- S100a1 (S100 calcium binding protein A1): (TS21, RNA in situ) PMID:41155247
- S100a10 (S100 calcium binding protein A10 (calpactin)): (TS21, RNA in situ) PMID:41155247
- Scpep1 (serine carboxypeptidase 1): (TS20, immunohistochemistry) PMID:16461364; (TS15, immunohistochemistry) PMID:16461364; 1 more
- Sgk1 (serum/glucocorticoid regulated kinase 1): (TS28, RNA in situ) PMID:11335130
- Shh (sonic hedgehog signaling molecule): (TS19, RNA in situ) PMID:9916808
- Sox2 (SRY (sex determining region Y)-box 2): (TS19, immunohistochemistry) PMID:16543359; (TS22, immunohistochemistry) PMID:16543359
- Sox4 (SRY (sex determining region Y)-box 4): (TS21, RNA in situ) PMID:8614465
- Sparcl1 (SPARC-like 1): (TS28, RNA in situ) PMID:9199668
- Tagln (transgelin): (TS20, RNA in situ) PMID:9119112
- Tcf21 (transcription factor 21): (TS20, RNA in situ) PMID:9545521
- Thbd (thrombomodulin): (TS23, immunohistochemistry) PMID:28306049
- Thbs2 (thrombospondin 2): (TS24, RNA in situ) PMID:8400410
- Tmprss2 (transmembrane protease, serine 2): (TS24, RNA in situ) PMID:11169526; (TS28, RNA in situ) PMID:11169526; 2 more
- Trpv1 (transient receptor potential cation channel, subfamily V, member 1): (TS27, immunohistochemistry) PMID:16142452; (TS26, immunohistochemistry) PMID:16142452; 1 more
- Zgpat (zinc finger, CCCH-type with G patch domain): (TS23, RNA in situ) PMID:21267068
